# response to other organism (GO:0051707)

Organism: Rattus norvegicus
Source: miEAA, GO Annotations indirect mature

microRNAs (3):
rno-miR-132-3p rno-miR-139-5p rno-miR-30a-5p
